GO term: positive regulation of respiratory burst
Species: Sus scrofa
Database: Gene Ontology annotations
Description: Any process that increases the rate frequency or extent of a phase of elevated metabolic activity, during which oxygen consumption increases; this leads to the production, by an NADH dependent system, of hydrogen peroxide (H2O2), superoxide anions and hydroxyl radicals.
Identifier: GO:0060267
Parent terms: is a positive regulation of metabolic process; is a regulation of respiratory burst
Regulates: positively regulates respiratory burst
Child terms with annotated genes: positive regulation of respiratory burst involved in inflammatory response (1)
Aspect: biological process
Evidence codes: IEA electronic annotation

Genes annotated directly: involved in, IEA (4):
- CAMK1D (calcium/calmodulin dependent protein kinase ID)
- CLEC7A (C-type lectin domain containing 7A)
- INS (insulin)
- JCHAIN (joining chain of multimeric IgA and IgM)

Further genes annotated to more specific terms (1):
- LBP (lipopolysaccharide binding protein)
